# nuclear type mitochondrial complex I deficiency 31

Organism: Rattus norvegicus
Source: Rat Genome Database disease ontology annotations
Evidence codes: ISO sequence orthology

A nuclear type mitochondrial complex I deficiency that has material basis in homozygous or compound heterozygous mutation in the TIMMDC1 gene on chromosome 3q13.33.

Genes annotated directly (1):
- Timmdc1 (translocase of inner mitochondrial membrane domain containing 1): ISO from OMIM; ISO from ClinVar PMID:25741868

Identifier: DOID:0112071
Synonyms: MC1DN31; TIMMDC1-RELATED CONDITION
Parent terms: is a autosomal recessive disease; is a nuclear type mitochondrial complex I deficiency
